Organism: Homo sapiens
Source: Enrichr library Reactome Pathways 2024
Set type: genes taking part in a curated pathway
Resource: https://reactome.org/download-data

Genes (46):
KDM5A, KPNA2, PAIP1, DICER1, EIF4A3, KDM4C, ZP2, FGF8, CNOT7, KDM4B, ELOC, ZFP36L2, CNOT12, KDM5B, BIRC5, CNOT3, MED12L, EIF4G1, CNOT11, KDM1B, PADI6, CNOT8, BTG4, CPEB1, EIF4B,
TUBB4B, POLR2D, CNOT4, RPS2, CNOT6, CNOT10, EIF4A1, AGO2, CNOT6L, MED13, PABPN1L, CNOT1, EIF4E, PAIP2, ELL2, NOBOX, CNOT9, TET2, EIF4A2, CNOT2, PABPC1

Gene list: M-decay Degradation Of Maternal mRNAs By Maternally Stored Factors
